Gene set: PMC5987482-12864 2018 4810 MOESM6 ESM.xlsx-comb NonRisk down-Table S6 Haplotype Specific Gene Enrichment Analyses Based On Re-Extracted DEGs Of The CCHCR1 Cell Lines Combined Non-Risk Downregulated
Species: Homo sapiens
Database: Enrichr library Rummagene signatures
Study: PMC5987482
Set type: gene sets mined from supplementary tables of open-access papers
Resource: https://rummagene.com/

Labelled down (1343):
ABAT, ABCA7, ABCB4, ABHD1, ABLIM2, ABTB1, ACADS, ACCS, ACE, ACER1, ACER2, ACOT4, ACOX3, ACP3, ACP7, ACSF2, ACSS1, ADAMTS1, ADAMTS15, ADAMTS4, ADAMTSL3, ADAP2, ADARB2, ADCY7, ADGRB2,
ADGRF5, ADGRG4, ADHFE1, ADORA1, ADPRH, ADRA1B, ADRA2A, ADRB1, AFF3, AGAP1, AGBL2, AGBL3, AGER, AIRE, AK9, AKNA, AKR1C1, AKR1C2, AKR1C3, AKR1C4, ALDH2, ALDOC, ALKBH6, AMIGO1, AMOT,
AMPD3, AMT, AMY1A, AMY1B, AMY1C, AMY2A, AMY2B, ANGPT2, ANK1, ANKEF1, ANKMY1, ANKRD13D, ANKRD22, ANKRD23, ANKRD24, ANKRD37, ANKRD40CL, ANKS3, ANXA9, AP3B2, APBA1, APBA3, APBB3, APOA1, APOE,
APOF, APOL6, AQP4, ARAP2, ARFRP1, ARHGAP24, ARHGDIB, ARHGDIG, ARHGEF25, ARHGEF5, ARMC3, ARMCX4, ARRDC4, ARVCF, ASAP3, ASB11, ASB16, ASB4, ASB9, ASPSCR1, ATOH7, ATOSB, ATP1A2, ATP1B4, ATP2A3,
ATP6V1B1, ATP7B, ATP8A2, ATP8B1, ATXN7L2, AVEN, AZGP1, B3GALT4, B3GNT9, B4GALNT1, B4GALNT4, BARHL2, BARX1, BBOF1, BCL3, BEAN1, BFSP1, BHLHE22, BIN3, BMERB1, BMP3, BMPER, BOC, BOLA2, BOLA2B,
BRICD5, BRINP2, BSPRY, BTBD19, BTBD8, C1QTNF3, C1RL, C1S, C2CD4A, C4A, C4B, C4B_2, C5, CA11, CABCOCO1, CABP5, CACNB1, CAMK2B, CAMK2N2, CAMKV, CAPG, CAPN5, CARD6, CARD9, CARF,
CASKIN2, CASTOR2, CASTOR3P, CAVIN4, CBR3, CBX8, CC2D1A, CCDC110, CCDC146, CCDC157, CCDC170, CCDC180, CCDC22, CCDC39, CCDC40, CCDC73, CCDC87, CCDC9B, CCK, CCL22, CCNA1, CCNO, CD52, CD70, CD74,
CD8A, CDC42BPG, CDH1, CDH3, CDHR1, CDK18, CDYL2, CEL, CELSR3, CENPI, CERKL, CERS4, CFAP221, CFAP251, CFAP263, CFAP299, CFAP300, CFAP43, CFAP53, CFAP57, CFAP61, CFAP70, CFAP90, CH25H, CHMP6,
CHRNA10, CIART, CISH, CKLF, CLCN2, CLCN5, CLCN6, CLDN7, CLEC16A, CLHC1, CLIC5, CLIP3, CLOCK, CLTRN, CMPK2, CNN1, CNNM2, CNRIP1, CNTFR, COL25A1, COL26A1, COL27A1, COL6A1, COL6A2, CORIN,
CPEB1, CPED1, CPNE7, CPXM1, CR1, CR1L, CR2, CRAT, CRB3, CRIP1, CRLF1, CRPPA, CRYAB, CRYGD, CRYM, CSGALNACT1, CSNK2A2, CSPG5, CTF1, CTNNBIP1, CTNND2, CTSK, CTSZ, CTU1, CUL7,
CUX2, CUZD1, CXCL1, CXCL12, CXCL17, CXCL2, CXCL3, CYB561, CYBB, CYP2C18, CYP2S1, CYP2U1, CYP4F3, CYP7B1, CYP8B1, CYSRT1, DAAM2, DAND5, DAPK2, DAPL1, DCHS1, DCLK2, DCUN1D3, DDX25, DDX60,
DECR2, DEFB1, DENND2A, DENND4C, DENND6B, DEPTOR, DGKH, DHDH, DHX35, DKK3, DLK2, DLL1, DMRT1, DMRT2, DNAAF11, DNAAF19, DNAAF4, DNAH7, DNAI7, DNAJB5, DNAJC25, DNAJC25-GNG10, DNAJC28, DNAJC4, DNASE1L2,
DND1, DNER, DNHD1, DNLZ, DNMT3A, DOT1L, DPH1, DPYSL4, DRC12, DSC1, DSG1, DUSP28, DYNC2LI1, DYNLRB2, DYNLT2, DYNLT2B, DYRK3, DZANK1, ECEL1, ECHDC3, ECM1, ECT2L, EEF2KMT, EFCAB3, EFCAB5,
EFCAB6, EFEMP1, EFNA3, EIF3C, EIF3CL, ELMO3, ELMOD3, EMCN, EMID1, EMX2, EN1, ENHO, ENKD1, ENO4, ENPP2, ENPP5, ENTREP1, EOMES, EPB41L1, EPHB6, EPHX2, EPS8L2, EPSTI1, ERAS, ETFBKMT,
ETNK2, ETNPPL, EVA1A, F8A1, F8A2, F8A3, FAM110C, FAM117B, FAM149A, FAM156A, FAM156B, FAM162B, FAM167A, FAM20A, FAM50B, FAM86B1, FAM86B2, FANK1, FAS, FAXDC2, FBLN7, FBN1, FBXL16, FBXL2, FBXL8,
FBXO15, FBXO36, FBXO41, FCGBP, FCHSD1, FER1L5, FFAR2, FGD3, FGF23, FHIP1A, FICD, FMN1, FMO4, FOXA2, FOXB1, FOXD3, FOXE1, FOXN4, FOXQ1, FREM1, FRG2, FRG2B, FRG2C, FRMD5, FRMPD2,
FRMPD2B, FRZB, FSTL4, FUZ, FXYD6, FXYD6P3, G6PC2, GAB3, GADD45G, GAL3ST4, GALNS, GAN, GARIN5A, GAS7, GBGT1, GBX2, GCOM1, GDF9, GDNF, GDPD3, GFI1, GFRAL, GGT1, GGT2P, GGT3P,
GGTLC1, GGTLC2, GGTLC3, GJC3, GLI2, GNB3, GNG7, GPHA2, GPHRA, GPHRB, GPR137C, GPR155, GPR173, GPR37, GPR85, GPRASP1, GPSM1, GRAMD1C, GRB7, GREB1L, GRHL3, GRIK4, GRINA, GRIP2, GSC,
GSDMA, H2AC18, H2AC19, H2AC20, H2AC21, H2AC4, H2AC8, H2BC11, H2BC13, H2BC18, H2BC5, H4C1, H4C11, H4C12, H4C13, H4C14, H4C15, H4C16, H4C2, H4C3, H4C4, H4C5, H4C6, H4C8, H4C9,
HAAO, HACD2, HAGHL, HAND2, HAS2, HCST, HDAC11, HDX, HES7, HFE, HFM1, HIF3A, HIP1R, HLA-DQB1, HLA-DQB2, HLA-DRA, HLF, HMCN1, HMG20B, HMGCLL1, HMX1, HMX2, HOPX, HOXA2, HOXB8,
HOXD3, HPCAL1, HPD, HRH1, HS6ST3, HSD11B2, HSD17B13, HSD17B14, HSD17B6, HSF2BP, HTR3A, HTRA1, HVCN1, HYAL1, HYAL2, HYDIN, ICAM1, ICOSLG, IDNK, IFFO1, IFIT2, IFT140, IGFBP4, IGFBP6, IGFBP7,
IGFL2, IGFL3, IGFL4, IGSF10, IGSF11, IGSF8, IGSF9, IKBKE, IL12A, IL17RC, IL18R1, IL20RB, IL22RA1, ILDR2, IMPG2, ING1, ING2, INVS, IQCJ-SCHIP1, IRAK4, IRF4, IRF5, IRF6, IRS4, ISLR2,
ITGA11, ITGA3, ITGA7, ITGA8, ITGAX, ITPRID1, JAK2, JHY, KCNA7, KCNE3, KCNE4, KCNN3, KCTD19, KDF1, KDM8, KIAA0513, KIAA1549L, KIAA1755, KIAA1958, KICS2, KIF16B, KIF5A, KIF5C, KIFC2, KIRREL1,
KLF17, KLF7, KLHL2, KLHL24, KLHL3, KLK7, KLRC4-KLRK1, KLRK1, KRT1, KRT222, KRTCAP3, KRTDAP, KSR2, L3MBTL4, LAMA1, LAMA5, LAMP3, LBX2, LCE1B, LCE1C, LCE1E, LCE1F, LDAH, LEKR1, LEP,
LIF, LIMD2, LIPT2, LMBRD2, LMNTD1, LMO1, LMO2, LMTK1, LNP1, LNX2, LPAR6, LPL, LRCH3, LRP1B, LRRC17, LRRC34, LRRC37A, LRRC37A2, LRRC37A3, LRRC37B, LRRC73, LRRC75A, LRRFIP2, LRRK2, LSMEM1,
LSS, LY6D, LY6G6C, LY6K, LY96, MACROD1, MACROD2, MACROH2A2, MAGIX, MAMDC4, MAMSTR, MAN1C1, MAOA, MAOB, MAP1LC3A, MAP2, MAP3K12, MAP3K15, MAP6, MAPK11, MAPK15, MAPK4, MAPK8, MAPK8IP3, MAPRE3,
MARK4, MAST4, MAT1A, MATN2, MC5R, MCTP2, MEFV, MEI1, MEIG1, MESP1, METRNL, MGAT5B, MGMT, MGRN1, MIEF2, MINAR1, MKX, MLH3, MME, MMP15, MNDA, MNMIP1, MOB3C, MOCOS, MPDU1,
MPG, MPIG6B, MPL, MPZL3, MRO, MROH8, MSH5, MST1R, MTCL2, MTCL3, MTHFSD, MTSS1, MUTYH, MVB12B, MVD, MX1, MX2, MYCN, MYD88, MYL11, MYLK, MYLK4, MYOM3, MYPN, MYZAP,
N4BP2L1, NAA35, NAAA, NAIP, NALCN, NALF2, NANOS3, NAT1, NAT2, NBEAL1, NCCRP1, NCMAP, NDST4, NEB, NEK10, NEK11, NEMP2, NEURL1B, NFAM1, NGEF, NHLH2, NHLRC1, NHLRC4, NHSL1, NINL,
NIPAL1, NIPAL2, NKX2-3, NLRP12, NLRP3, NME5, NMNAT3, NMU, NOG, NOL3, NOS1, NOS3, NOTCH1, NOTCH4, NOXA1, NPC1L1, NR1H2, NR4A1, NR5A2, NR6A1, NRBP2, NRGN, NSUN7, NT5E, NTF3,
NTM, NTRK2, NTS, NUDT17, NUDT8, NUP62CL, NUTM2A, NUTM2B, NUTM2D, NUTM2E, NUTM2F, NUTM2G, NXPH2, NYAP2, OAS3, OASL, OCEL1, ODAD1, ODAD4, ODF4, OLFML2B, OLIG1, OR51E2, OSCP1, OVOL2,
OXTR, PAK3, PALM, PALMD, PAOX, PAQR4, PAQR5, PARP14, PARP3, PARVB, PAX7, PC, PCDH1, PCDH11X, PCDH11Y, PCDH19, PCDHA10, PCDHA9, PCDHAC2, PCDHB16, PCDHGC3, PCP4, PCSK4, PCSK9, PDE1B,
PDE4B, PDE6B, PDE9A, PDGFRA, PDK4, PDZD2, PDZK1, PDZK1P1, PECR, PEX11G, PEX6, PFKL, PGAM2, PGAP3, PGF, PGGHG, PGLS, PGM5, PHACTR3, PHF2, PHLDB3, PHYHIPL, PIEZO2, PIH1D2, PIK3IP1,
PIP5K1B, PIP5K1C, PIR, PJVK, PKDCC, PKIG, PKNOX2, PKP1, PLA2G4E, PLA2G6, PLAC1, PLAT, PLAU, PLBD1, PLCB2, PLCD1, PLCG1, PLEC, PLEKHB1, PLEKHF1, PLEKHG6, PLEKHH1, PLEKHH3, PLEKHM1, PLK3,
PLXNA4, PLXND1, PMAIP1, PMF1, PMF1-BGLAP, PMFBP1, PNMT, POLD1, POLN, POLR2M, POSTN, POU2F2, POU3F1, PPEF2, PPFIA3, PPFIA4, PPM1M, PPM1N, PPP1R16A, PPP1R26, PPP1R3C, PPP1R3E, PPP1R3F, PPP1R42, PPP2R3B,
PRAF2, PRAG1, PRB1, PRB2, PRB3, PRB4, PRDM7, PRDM9, PRELID3A, PRELP, PREX1, PRH1, PRH2, PRICKLE3, PRICKLE4, PRIMA1, PRKN, PRND, PRPH, PRR15, PRR19, PRR27, PRR7, PRRT1, PRRT2,
PRSS1, PRSS2, PRSS3, PRSS3P2, PRSS53, PRSS8, PRXL2B, PSKH1, PSMB8, PSMB9, PTK2B, PTPRM, PUDP, PUS10, PXYLP1, PYHIN1, R3HDML, RAB11FIP3, RAB19, RAB20, RAB27B, RAB33A, RAB39A, RAB39B, RAB3A,
RAB40C, RAB43, RAB5IF, RAB6B, RAB9B, RABEP2, RAD51D, RAD9B, RAMP1, RANBP3L, RAPGEF4, RASAL1, RASSF2, RASSF4, RASSF7, RASSF9, RBKS, RBM43, RBP1, RBP4, RBP7, RCAN2, RD3, RDH12, RDH16,
REC8, REM2, RENBP, RFX2, RGCC, RGS20, RGS5, RHBDL3, RHBG, RIBC1, RIBC2, RIGI, RILP, RIMBP3, RIMBP3B, RIMBP3C, RIMS2, RINL, RIPK4, RIPOR2, RLN1, RLN2, RNASE1, RNF144A, RNF144B,
RNF207, RNF208, RNF215, RNF32, RNPEPL1, ROBO3, RPS4X, RPS9, RRAS, RSPH4A, RSPO3, RTN4R, RYR1, S100A16, SACK1B, SACK1G, SBK1, SBSN, SCARA3, SCARF2, SCEL, SCFD2, SCN8A, SCUBE2, SCUBE3,
SDC4, SDR16C5, SDR42E1, SEC24B, SEMA5B, SEMA6B, SERINC2, SERPINB3, SERPINB4, SERPINB9, SERPINF1, SEZ6L2, SFRP2, SFRP5, SGPP2, SH3RF3, SHC3, SHD, SHF, SHISA4, SHISAL1, SHROOM2, SIGLEC10, SIGLEC11, SIGLEC16,
SIM1, SLAMF6, SLC10A4, SLC11A1, SLC12A9, SLC16A13, SLC16A4, SLC16A9, SLC25A51, SLC25A52, SLC2A10, SLC30A10, SLC35D2, SLC37A4, SLC44A3, SLC45A4, SLC47A1, SLC47A2, SLC4A5, SLC4A8, SLC5A5, SLC60A2, SLC8B1, SLC9A5, SLC9A7,
SLC9B1, SLIT1, SLIT3, SLURP1, SMAD6, SMARCA1, SMN1, SMN2, SMTNL2, SNAI2, SNCAIP, SNED1, SNPH, SNTG2, SNX21, SOCS2, SORBS1, SORBS3, SORCS1, SOWAHB, SOX18, SOX5, SOX6, SPACA5, SPACA5B,
SPAG17, SPATA18, SPATA2L, SPATA33, SPATA6, SPINK2, SPINK4, SPINK5, SPSB2, SPTLC3, SPTSSB, SRC, SRGAP2, SRGAP3, SRPX, SS18L1, SSH3, ST6GALNAC1, ST6GALNAC2, ST6GALNAC3, ST6GALNAC5, ST8SIA6, STAB1, STARD10, STAT6,
STK32C, STOML1, STON1, STON1-GTF2A1L, STRA6, STX11, STX1A, STXBP1, STXBP6, STYK1, SULT1A1, SULT1A2, SULT1A3, SULT1A4, SULT1C2, SULT1C3, SULT1C4, SULT2A1, SUMF1, SVEP1, SYBU, SYCE2, SYCE3, SYDE1, SYN2,
SYNC, SYNDIG1, SYNGAP1, SYNGR4, SYNPO2, SYT16, SYTL1, TAF1, TAF1L, TAS2R19, TAS2R20, TAS2R30, TAS2R31, TAS2R33, TAS2R36, TAS2R43, TAS2R45, TAS2R46, TAS2R50, TAT, TBC1D16, TBC1D8B, TBX4, TBXT, TCEA2,
TCEAL7, TCN2, TCP10L, TCTN2, TDRD7, TEDDM1, TEKT3, TESMIN, TEX22, TFAP4, TFDP1, TFDP3, TFEB, TGFB1I1, THBD, THBS3, THBS4, THEM5, TIFA, TIGD4, TIRAP, TLE6, TLR3, TM4SF20, TM7SF2,
TMBIM1, TMC6, TMEM132E, TMEM134, TMEM140, TMEM176B, TMEM178A, TMEM182, TMEM184A, TMEM200B, TMEM200C, TMEM217, TMEM217B, TMEM250, TMEM253, TMEM266, TMEM37, TMEM44, TMEM45B, TMEM63A, TMEM63C, TMEM74, TMEM74B, TMEM79, TMEM8B,
TNFAIP2, TNFRSF19, TNS4, TOX, TPPP3, TPRG1, TRAF1, TRAPPC14, TRIM36, TRIM66, TRIM7, TRO, TRPC1, TRPM3, TRPM6, TRPM8, TRPV1, TSPAN11, TSPAN4, TSPAN9, TTC21A, TTLL11, TTLL3, TUBA8, TUBB3,
TUBB4A, TUBGCP5, TWSG1, TXNIP, TXNRD3, UBE2L6, UBOX5, UBTD1, UNC5B, UNC5CL, UNKL, UPK1A, USB1, USP20, USP35, USP51, USP54, UTY, VAMP5, VAMP8, VAV2, VAV3, VAX2, VEGFC, VIPR2,
VPS37D, VPS9D1, WASH2P, WASH3P, WASH4P, WASH6P, WASHC1, WDR24, WDR31, WDR72, WDR93, WDR97, WFDC12, WFDC3, WFDC8, WNK3, WNT16, WNT4, WWOX, XAB2, YBX2, ZBED6, ZBTB20, ZBTB46, ZBTB47,
ZBTB7B, ZBTB7C, ZC3H6, ZCCHC12, ZCCHC18, ZCWPW1, ZDHHC22, ZDHHC23, ZDHHC8, ZER1, ZFP28, ZFP41, ZFP42, ZFPM1, ZG16, ZIK1, ZKSCAN2, ZKSCAN3, ZKSCAN4, ZMYND10, ZNF107, ZNF117, ZNF189, ZNF208, ZNF239,
ZNF275, ZNF280B, ZNF287, ZNF296, ZNF334, ZNF354C, ZNF385B, ZNF385C, ZNF423, ZNF429, ZNF436, ZNF486, ZNF490, ZNF493, ZNF506, ZNF518A, ZNF524, ZNF557, ZNF558, ZNF583, ZNF595, ZNF597, ZNF600, ZNF653, ZNF667,
ZNF679, ZNF688, ZNF703, ZNF708, ZNF716, ZNF718, ZNF722, ZNF726, ZNF728, ZNF729, ZNF732, ZNF735, ZNF846, ZNF878, ZNF880, ZNF90, ZNF91, ZNF99
